Organism: Mus musculus
Source: miEAA, GO Annotations indirect mature

microRNAs (4):
- mmu-miR-362-3p
- mmu-miR-466i-3p
- mmu-miR-329-3p
- mmu-miR-125b-5p

microRNA set: late endosomal microautophagy (GO:0061738)
